Gli2
Mus musculus (genes given as human orthologs), Harmonizome dataset JASPAR Predicted Mouse Transcription Factor Targets 2025

GLI family zinc finger 2. This gene encodes a protein which belongs to the C2H2-type zinc finger protein subclass of the Gli family. Members of this subclass are characterized as transcription factors which bind DNA through zinc finger motifs. These motifs contain conserved H-C links. Gli family zinc finger proteins are mediators of Sonic hedgehog (Shh) signaling and they are implicated as potent oncogenes in the embryonal carcinoma cell. The protein encoded by this gene localizes to the cytoplasm and activates patched Drosophila homolog (PTCH) gene expression. It is also thought to play a role during embryogenesis. The encoded protein is associated with several phenotypes- Greig cephalopolysyndactyly syndrome, Pallister-Hall syndrome, preaxial polydactyly type IV, postaxial polydactyly types A1 and B. [provided by RefSeq, Jul 2008] (NCBI Entrez Gene Database, 2736)

Link: https://ncbi.nlm.nih.gov/gene/14633
Set type: transcription factor
Association: target gene-transcription factor associations predicted using known transcription factor binding site motifs
Measurement: association by computational motif search

Genes (2500):
SPIN2B, SYCP3, DEFA6, PRAMEF7, H2AL3, VN1R5, FAM9B, KRTAP4-5, ZNF429, IFNA7, ALYREF, RBMY1D, AMH, SSX4B, LOC107987479, MAGEA10, SERPINA1, LY6S, SPOP, POTEA, OAS1, GBP6, ANG, EIF1AY, OR4C15,
SERPINA3, OR4X2, PRL, RTL8C, ZNF34, ZNF845, LILRB5, SYNPO, MRGPRX1, CYP3A5, RNASE3, APOL3, CLDN34, ZNF747, UNC93B1, CYP4F12, PTPMT1, OR10A3, OR5P2, CD209, SIRPB1, OR2T5, ZNF780A, C4A, ZC3H7A,
SERPINB6, RASSF3, KRTAP10-11, DPEP2, DYNLT1, CES1, KRT14, TNFRSF10D, KLF18, PNMA6F, PRSS2, UBXN6, TCP10L, OR2AG2, PTP4A1, ADISSP, SPNS1, CXCL3, CLCNKA, MSANTD5, MORF4L1, AURKAIP1, KRTAP4-3, HSD3B1, OR14C36,
SERPINB3, HTRA4, S100A9, SNURF, THRB, ZNF316, PADI4, ADRM1, KRT16, PHYHD1, ARHGAP39, HNF1A, NANOS3, GAPDHS, PPP3CA, SUMO2, GSTM1, KLRB1, CXADR, KLK1, CNGB1, GJD3, TCF20, CLEC4C, SCGB1A1,
TMEM134, SPCS3, TCEAL6, FBXW12, DNAH7, ALPP, IRGM, SULT2A1, ETF1, KRT6C, CDC5L, C1S, BCL2A1, SDF2L1, GRINA, ADGRB1, ARHGAP45, MX1, UNC13D, SERPINF1, NAPSA, MTA1, SNX6, TMUB1, DUSP12,
ARC, KBTBD11, CLDN12, TMEM184B, FAH, RHBDL1, SOAT2, MAST2, KCNIP1, MMEL1, CDK18, TOX4, ACOT1, SLCO1A2, PNCK, FANCG, SLC22A13, MPZ, CILP, ZFX, CDH17, INAFM1, PCK1, PCYOX1, GNG2,
CLASP1, ESRRA, MLEC, SWT1, TRMT1L, TRIM3, HECW2, C2CD4C, PPY, PLIN4, OR5B3, SCAI, FCGR2C, PLPPR3, RCL1, POU5F1, NLRP4, FAM25G, KIAA1191, RPAP3, H4C15, KCTD10, UBE3B, DNAAF6, ADAM8,
PRSS38, PRR23B, KCTD21, FKBP2, KRT5, USP35, PHF11, ABCG5, TP53RK, KATNAL2, GTF2IRD1, SORCS3, ETHE1, ZNF575, MDK, AKR1B10, NT5DC2, ABCC9, KLHL35, BIN2, MTIF2, KCP, SLC32A1, RAB43, ENDOU,
PARP14, SUZ12, ZBTB47, TAS2R14, SPATA31F1, SERPINB9, FCER1G, PIP4K2B, PRSS22, GALNT14, PFN3, RTF2, HSP90AB1, UBL4A, MGAT4B, OR4D2, PRKD2, LTN1, GNAI1, SYCP2, SMIM44, CACNA1B, ZNF274, GALP, RPRML,
S1PR4, DDX18, RPS14, RMI1, ARHGAP9, CHMP2A, MYCN, ENG, MOCS2, ARPP21, CSTA, ZBTB16, CCM2, CDC34, DBX2, MAPK7, SEL1L3, CABLES2, CXCL14, WBP2, TINAGL1, SPOCD1, GPRIN1, BAHD1, DMBX1,
BCAS1, SCD, FARP2, ACSL4, RPS15A, KLHDC9, FGF1, NPAS1, SLC2A6, GSDMC, TRIM36, SUPT20HL2, TONSL, ADAM15, CCDC88B, PAQR4, PIKFYVE, CELA3A, SLIT3, ALG10B, LCAT, CCDC187, ARHGEF10L, EGR4, ALDH1L1,
TELO2, TIAM1, DCAF6, DUS2, ISYNA1, TRIM5, B4GALNT4, DNASE2, DDX59-AS1, DMTF1, FASN, PPP1R1B, ATP2B4, SLFN11, RORA, CALML5, GUCY1A1, MYCBP2, CBL, RNF26, GNPDA1, ACTN4, ADAMTS12, DDX4, AGXT,
BTBD7, BEST3, SOST, BEGAIN, PIGQ, CRTC1, TTC34, DYRK2, PACS1, GLS2, ST6GALNAC3, SBK1, RNF220, HSP90B1, GTF2H2C, PRELID2, MORC2, RAB42, DNAJC11, EVC, ACHE, MPP2, LAYN, PRKAR1B, GSPT1,
GDNF, MYO9B, SRGAP2, RIN1, RNF149, SBNO1, CLEC4G, CD55, MEX3C, SULF1, DOP1B, PCBP3, GPR3, PDIA2, SOS1, ANKRD39, TBC1D24, CRYL1, LTC4S, WDR25, PRICKLE1, SURF1, SURF2, PTK2B, SMCHD1,
ALPK3, DEFB132, SKA3, MRPL57, NKX2-1, ERC2, GRPEL1, PRNP, CIMIP2B, LRRN2, GSDMA, SLC38A12, MYO1B, TBCE, FPR2, CDC42EP2, CPM, OR8K3, WDR27, RYR1, TECR, H2AZ2, UQCR11, RFWD3, MOCS1,
PRLH, PIGU, RFX2, TNFAIP2, TARS1, TEX44, SLAMF7, PRPS1L1, ADRA1D, SEMG2, IFIT1B, CRX, NLRP1, OR4A16, KRT79, LMBR1, MS4A6A, PKD1L2, QSER1, ANTXR2, HEYL, NMUR2, MROH2B, ALOX12, NUDT16,
BCAM, SHISA4, SLC23A3, CCL21, NSMAF, GRM7, RSPH9, KIF5A, JKAMP, L3HYPDH, SEMA4B, NDRG2, ZNF395, NELL2, PARP10, SLC7A8, BRF2, YJU2, FBXO40, AUTS2, SEC14L2, GIMAP5, CD200, MRPL23, TSLIG3C,
SPMAP2, SEMA6B, YDJC, PRRC1, PPP6R3, HDLBP, SEPTIN2, LGALSL, PIK3AP1, SLC4A11, SQSTM1, NCOA6, VCF2, LRRC3, DYNLRB1, HBP1, KCNMB3, REXO2, SLC39A5, UBE2Z, SLC35G2, SNAP29, PI4KA, TM9SF3, CHD3,
TNFSF11, DLX3, VGLL2, AMN, ATP6V0B, DRD1, JAM3, DSG2, GPATCH1, PSPN, FBXO36, MAGEB6, CPT1B, CHD6, RRP1B, MC1R, SLC22A12, TMEM176B, TMCC1, LONP1, DYNLL1, EIF4A3, DMRT1, ZNF561, ABCB6,
ENO1, HAUS7, SLC17A4, COL16A1, TOR1A, TUBB2A, KCNJ14, PDZD2, KCNN1, MOSPD1, CHD1, DKK3, SH2B1, PTPRU, RAB15, CTSD, HBEGF, NANOS2, PTPN23, AMER3, CADM3, ZNF597, C4BPA, KHNYN, SLFN12L,
WARS1, SLC38A1, SLC34A3, ATPAF2, SEC16A, GATAD2B, SYNGR3, GRK6, VANGL1, PLP2, GLI1, MED11, NEURL1B, ASB16, FYCO1, GALNT18, RLF, TEX19, TERF2, APOB, CYP1A1, LRIG1, DIDO1, ECM2, ZFR2,
GRIN2A, MCFD2, SLC11A1, OR10Q1, NACC2, ACAA1, KLHL38, PPP1R12B, PDAP1, BUD31, GSTP1, SLCO4C1, AHCY, MPC2, TCF7L1, CAMK1D, YTHDF1, RPS6KB2, IGF1, TCF3, RWDD2A, CKB, CLIC1, LRRC63, ZFYVE28,
CFAP99, NFAM1, KRTAP5-11, GUCA1ANB-GUCA1A, GPR161, SH2D3C, BBS1, TFCP2L1, PCBP4, MYO18B, MAPK8, TARP, PTGDS, CRTC3, PCNX2, LRFN4, SLC22A7, BMPR2, ZNF775, GFOD1, OPTC, RETREG1, HAX1, RBMXL1, SLC10A3,
TAF6L, MYCBPAP, CALHM1, SIAH1, RBM39, FAM111A, IGFBP1, ANXA5, ZSCAN25, OBSCN, CNNM2, GINS2, CPSF4L, PABPC1L2B, CDC42EP4, RIMOC1, RBM15, OTOL1, SIAE, FAM90A19, PCGF5, SDHC, SLC25A23, OR51Q1, NHLRC4,
ATAT1, PCNA, ANKRD44, NTAQ1, NOPCHAP1, GAR1, FBXO31, WDR89, GRIFIN, WNT4, ADAMTS15, LGI2, HAUS8, ZNF22, KCNH6, IP6K2, APP, UBE3A, SFRP1, AKAP1, GMEB2, TFCP2, LGALS3, PALD1, COL4A4,
SLC25A22, KIF7, TPM1, GTF3C3, HSF4, KCNC3, LOC102724428, VRK3, SLC24A3, RCC2, TTYH3, SMAD1, DNAAF5, SEC61G, KIAA0753, KSR2, PITX2, NHEJ1, NECTIN2, DSC3, DEUP1, BEX2, RAC2, ARL6, AMDHD2,
NLRP2, TRMT2A, RANBP1, HPS1, BGLAP, CMTM8, EPHB4, PKP1, GSK3A, PRRT2, IRAK1BP1, PER3, ARRDC1, RPP21, PIWIL2, ANKRD11, LSM12, TRPM1, CLEC2D, DMAP1, CAPRIN2, HNRNPA0, ARHGAP25, SNX20, PDLIM4,
TEDC2, TAF9, LRRC74B, LTF, ESRP1, UGP2, SLC13A2, SART1, TLX2, MEA1, TPD52, IL6R, TMEM86B, OR2AJ1, ACD, LEFTY1, COBL, PRPH2, CDH15, TAF7L, DAND5, OAT, CXCL12, MKI67, CR1,
CABP4, ANK2, PIBF1, KCNA3, JPT1, CWF19L1, TESC, TMEM235, PCCB, NLRP3, SRMS, USP46, RAB33A, LRRC4, AMER1, PLPBP, SHF, TMTC2, HHATL, DERL2, SMIM3, FTL, CDC42BPG, SCFD2, CACNG5,
MYO3B, UNG, KIF9, KCNA1, SMYD2, NPHP3, CD164L2, SOCS5, RSPH6A, SYNPO2L, SLPI, TTC39B, NCAPH2, LMF2, DNM1L, BAIAP2, FAM89B, LOC112694756, ANP32A, RCN3, FERMT1, ST8SIA1, PPP5C, MTARC1, ACTN3,
CBX3, MSH2, PTPRCAP, TSPEAR, FAM178B, ILK, TMEM41B, RPL26, CDK5RAP2, RRP7A, LDAH, PPP1R9B, LINGO3, RCAN1, SPMIP6, THRSP, SLC38A7, KRTAP13-3, HOMER2, GZMB, PGAP3, THEMIS2, RAPH1, KNG1, TTC9C,
LPAR5, FGR, KLHL14, AOC1, ZNF569, SLC29A3, HTR7, DAGLB, EXTL2, KPNA7, ARPC1A, TANK, SH2D1B, ATG9B, CDK6, NUDT21, OGFOD1, NXPH1, LAMB1, B3GNT3, FOS, GPR101, TTC38, KCNV1, CHIA,
CFAP43, ITPRIP, GUCA1B, HES7, ENTREP1, RNF138, PCP4L1, BCL11B, SMPD1, GPR139, RNF112, PGM2, DNAJB1, DDX56, CSRP1, TAC4, OR10AG1, DTX3, TSC22D4, COL6A5, LDLR, OR7E24, GJC2, SH3PXD2B, MEI1,
SIGLEC15, ALDH9A1, GAREM2, DEFB116, FAM53C, SHROOM2, RETNLB, DPH1, KCNE3, NDUFB8, MST1R, TWF2, ECHS1, WDR6, ARRDC5, ZYX, CFAP73, PUDP, ATP7B, ARHGDIG, PCIF1, PTK6, UQCC1, ACSS1, SNX14,
TEX2, HSPE1, CLDN25, HAMP, ABCC5, ZHX3, ACSL6, HOMER3, OR10G3, MYO1D, LYPD1, SEPSECS, G6PC2, LRRC14, RECQL4, IL7, NLGN1, TDRD5, NRARP, MCRIP1, SLC10A4, LMOD1, TMPRSS9, CFAP251, CENATAC,
MRPL55, RAB31, CDK2AP1, ADAP2, TPD52L1, GSC2, SPSB1, NOTCH1, MIER2, MYO1E, TNNI2, TRPV4, VRTN, CALML4, CMC4, FAM110D, HECA, RNF144A, MICOS13, MS4A3, NKD2, RPL11, KANSL1L, TMEM190, CYP51A1,
PRX, DDX50, EPB41, NFE2L1, MAP3K9, SPAM1, MANEA, ITGB8, USP32, IL9R, SEC24B, MFHAS1, AP5B1, RXFP4, SKAP2, TRADD, FBXL8, ADGRA3, ARPC5, RAD21, SH3TC1, SRRM4, KLRC1, PAFAH1B3, MMP14,
GFRA1, PYY, TNFSF12, FUOM, GREB1L, PPIP5K1, UBR7, DNAJB8, SBF2, ARHGDIB, MTRF1L, PDHA1, KANSL3, PDZD4, TMEM100, HGSNAT, DAGLA, PRICKLE4, PRDM11, IL2RB, PSAT1, SLC7A7, EP400, ZNF787, PPL,
ST8SIA6, ANKRD16, FBH1, LHCGR, CHUK, DNAJC5, GLYCTK, PRR35, METAP1, CLPSL2, PRSS27, THG1L, GNB1, HPCAL4, UXT, CNOT6, BRWD1, MOB2, RND3, STMN1, CHAC1, ZNF853, CCN3, PDXK, DUSP11,
MUC6, TEX30, TMEM126B, KBTBD13, PCDH8, PODXL, AHCYL1, TTC7A, NUP54, HCAR3, HMX2, STUM, PCDH11Y, STOML2, STK33, TK2, NATD1, RAB3GAP1, FAT2, SBSPON, TUBA4A, MED31, NPPA, ZBED4, MRM1,
ARHGAP8, NKD1, MARCHF9, FOXD3, CRACR2A, RABGGTB, SMG9, SLC36A3, OBSL1, COL6A3, CZIB, CKS2, AMPD2, SPPL2C, PGRMC2, LCN8, NABP2, RNF41, TCL1B, COMT, DOCK11, RIMS1, HS6ST1, NLRC3, ST6GAL2,
GMCL1, STAMBPL1, IDUA, IRS2, ARSI, TRANK1, ZBTB48, SCMH1, LMNTD1, NUDT15, JAGN1, FANK1, ENTPD3, STARD8, NUBP2, GCNT1, R3HCC1, NOVA2, TM4SF20, EMP3, KANTR, WWC1, NRBP2, SLC39A14, RNASE1,
ZMYM4, AFF2, COX5B, RPL15, ZNF354A, TRAPPC10, TACSTD2, NDUFAF8, ANKRD55, DEGS1, VWA1, WFIKKN2, NUMBL, ANO9, LY6D, RASGRF1, EDA, TCTA, RHOA, OVOL1, LDHB, KDM6A, ALDH18A1, NARS2, RNF212,
NPPC, TXLNG, N4BP1, DEDD2, SUDS3, JPH3, CDYL2, DTD1, C5AR1, KAT7, DDX25, PUS3, ARL8A, TEX46, NSD2, STRIP1, ARF3, TIMM13, CLDN2, HNRNPUL2, ZPBP2, NRIP3, HMBOX1, HPN, ADGRG3,
HNRNPC, MAPK8IP2, DHX9, MEMO1, EEF1AKMT3, FABP5, KLHL30, RIN2, INHA, RGS2, CDC25C, PXDN, CCDC71L, PNKD, CRYBB3, ATP2C2, RDH16, SLC6A5, ZBTB44, RIMBP2, ATP6V0D1, OR4C11, LRRK1, CDIP1, ADAMTSL4,
CLEC4M, PRRC2C, CYP1A2, NAIF1, MICALL2, SMURF2, ZNRF4, ABLIM2, OR4D10, RNF152, PRR22, OXTR, POU2AF1, MPHOSPH6, KLF12, CANX, GLT8D1, DUSP9, TPSB2, CALY, BLVRB, C1QTNF1, CD2, TOP2B, KCNJ6,
PRKCSH, SH3BP1, VPREB3, ROS1, IFT22, KCNIP2, HOXB2, LOC124905743, IDI2, ALKBH3, CHKB, HIGD1A, LNX1, PPP4R3B, GALNT6, RALGPS2, TOMM70, CILP2, ARFGEF2, ZBTB14, CHRFAM7A, SLC26A5, STAP2, CATSPERT, PITX3,
ZNF76, BHLHE40, TESMIN, EFNB3, LDLRAD3, PSMG1, FGD4, KIF1B, XAB2, MBTPS2, KCNE1, MMP28, CEMIP, ANXA6, CAMSAP1, SCRN2, FAM236B, ATP6V1C1, PUF60, MTCL2, LRCOL1, HEBP2, ATP5F1D, RNASEH2A, DCAF15,
TLL2, CATSPERQ, GATAD1, HLF, SLC45A1, NHERF2, ASF1A, PTPN14, SLC5A10, UAP1L1, TRIP12, CIART, MYO1A, TACR2, SLC6A3, CAPN2, CHEK1, DENND5A, MCUB, ALDH1A2, REM1, CCDC102A, PDILT, ZNF518B, ACADSB,
WFS1, CEP15, ZNF892, RPL35, RPIA, METTL26, STOML1, FOXJ1, CERS6, INMT, TAF1D, XPO6, CRYAB, CHN1, GGNBP2, TAOK1, CYP2A7, CNMD, PSMF1, PABPN1L, SIDT2, SCAMP1, GPNMB, NT5C, TAS1R2,
ATP1B2, FLNA, TMEM183A, F2R, TTBK2, TRRAP, CEND1, BLOC1S5, ARHGEF25, RCAN2, FGFR2, SPEM2, BPNT2, CATSPERG, LPAR1, LZIC, PRMT6, TRNAU1AP, MYH14, PRDM2, MMS19, NOB1, TIRAP, TEX35, SCARA5,
RARG, REC114, CCNG2, LZTS3, MTCL1, RNF31, HES3, OR13D1, EIF2S3B, ENPP4, ZG16B, SIGIRR, GOLGA7, CLCF1, CYP2R1, STOX1, ZMYND8, MTFP1, TDRP, TOM1L1, AP1G2, LY75-CD302, NDNF, ENTPD4, SYNE3,
CIMIP4, CSRP3, CCDC43, STEAP2, CAMKK2, CABP2, DDX59, PPFIA1, OXT, ASTL, BAIAP2L2, AGO1, CPNE2, ABCC10, CNOT1, CCNT2, POM121, ANXA3, FCHO2, LIME1, KCNK7, RBKS, BABAM2, HSF1, SLC2A5,
ELOVL2, WDR4, NDUFV3, NME2, TXNDC17, SHANK3, EVI5, NPHS1, LYNX1, LIN28B, CDK4, CTDNEP1, DNAJB12, ATP12A, CDK5RAP3, SNCAIP, TMEM39B, RWDD4, CAMTA1, ARF1, PHACTR2, CALM1, CCDC194, TMEM91, ABHD8,
SPTB, GTPBP3, JSRP1, GREB1, DRC11, PSAPL1, PRKAG3, DIS3, SELPLG, TMEM51, SLC27A5, STAT3, ASB7, LRRC42, IFT25, FBXO11, LPIN3, KLHL1, TXLNA, FLT3LG, SLC26A9, ACVR1C, APAF1, SPMIP7, FAM151A,
POLR2D, ARHGAP23, ASB5, SCAF1, PRXL2B, PPFIBP1, IPO13, CABCOCO1, XKR8, ADGRD1, EFEMP2, SRF, MYL7, MIPEP, AVPR1B, POP5, ARL5A, TGFB1, UBR1, GOLGA4, EXT2, GOLM2, PTGES2, ARHGAP22, PAGR1,
COL4A3, IGFLR1, KLHL17, PRKDC, MCM4, RPS6KA1, OR2Y1, UCP1, SPACA4, BICRAL, RBM34, LGI4, PTGFR, SOCS4, KGD4, TMEM214, HDAC6, OR4C12, KCNH8, EFEMP1, DEFB105B, RPRM, STARD6, HCRT, JHY,
DDX24, ANGPTL2, ACR, FXYD3, GDF10, DGKG, GPR39, ELL2, CLDN3, SNRPF, TTC13, DNAJC14, ARV1, AP3S1, CLSTN1, SP5, TNS1, SUGCT, MCM6, COL25A1, SMAP1, SC5D, MISP, GTF3C6, S1PR2,
NFYA, OARD1, CAMK2A, ACADM, SLC7A10, CEP295NL, MN1, ACOT9, PSME2, DCBLD1, BTK, CGN, HNRNPAB, ATE1, VIM, OLIG2, PSPH, CYP4F2, SPMIP1, NAAA, STX1B, RBFA, ZMYM3, RMP64, ERICH1,
CDKN2AIP, SLC16A7, PIDD1, TFIP11, PNLIPRP2, BNIP3L, MGST2, HPX, MCCC2, RASGRP1, CCL27, ATP8B2, DENND5B, AFAP1L2, MIS12, GALNT15, P2RY1, ARID3B, DARS1, RNASEH2C, ARL14EP, REX1BD, ITGB5, KANK2, USP12,
ABCG1, YJEFN3, KIF17, SH2D5, TUBG1, RETREG3, IL17F, ABCB10, NUP98, PGAP2, OR5M3, TMEM161A, PCSK4, FAM13B, EPS15L1, NSUN3, BOD1L2, SSH3, CAPN9, KLHL15, EXTL3, COL8A2, CDK17, SPINT4, ACTR3,
APBB3, TOP2A, U2SURP, SLC35A4, ERLN, DDX19A, BPNT1, EEF1AKMT1, KPNB1, STAT4, PARD6A, CTDP1, SNTG2, F2RL1, GEMIN5, HRAS, PDCD7, UBAC2, PGM5, COL1A1, MEOX1, CPSF2, SECTM1, NCK1, GUCY1B1,
HMCN2, TDG, ATOSB, ISX, PIWIL1, SHMT2, CCNB1, TTF2, WDR83, HEXD, PRR36, MYL6B, FDX2, KLHL18, MOCOS, EIF3D, STK39, LONRF2, ANKS6, HOXA1, TNFAIP8, PDIA5, GALNT1, CLCN3, SLC9A3,
WDR83OS, RLIM, TOMM20L, HCRTR1, TAAR8, PTMA, ERBB3, COLEC11, FXYD1, DLC1, MYO7A, TIMM22, SCRIB, RBM5, ALDH3B2, GTF2I, DENND1A, LIN7C, ZC3HAV1L, ZFAND3, SLC3A1, MDGA1, PPP2CA, VAPB, RABEP1,
RESP18, TACC1, EDDM3B, HSPA2, HEXA, ZNF260, PRPS2, RNF223, PLEKHA2, SLC25A25, PRDM15, C1QA, CPAP, BTBD18, DIPK1A, TRIM22, GRM2, CLCA4, DNPEP, FGF3, TMEM97, STAT5B, NPRL2, TSPAN6, UBE2L6,
NSF, OR51E2, OR51C1, CSNK2B, PABPC4L, DIO3, CACNB3, RBBP8NL, PHACTR1, PROM1, TEX13B, HEY2, DSCAM, OSBPL9, CEP55, WFDC13, KRT80, CCDC87, CCS, PDE4DIP, ITFG2, PARD3, ORAI2, LMO7, SMAP2,
QSOX1, AIF1L, LAMA5, RAP1GAP, CD200R1, DUSP22, GLMN, NIPA1, MAOB, SLC6A8, ASDURF, LRRC14B, MBD5, MRAS, LUC7L3, POC1B, CDPF1, FIZ1, MAMSTR, IFIT3, SELENOO, NDST1, CCER2, OR14A2, CNTFR,
TGM2, ARL4D, NEK3, RRAGD, NMUR1, SMIM39, ZBTB7C, ARRDC4, VPS26A, OR4B1, APOC1, GUK1, ARF4, CRADD, FGFR3, SNX9, TNFAIP6, MYLK2, TRIM41, KMT2D, TBC1D14, FBXL15, NR2F1, MRPS34, ZNF121,
XBP1, BAG2, PGM3, RP1L1, PLA2G6, OR5H15, LTBP4, ACSS3, KRT76, SLC37A4, GPRIN2, SLTM, CUX1, DNAH1, CERS1, CCDC27, ZNF248, WDR20, SEPTIN14, CACYBP, NEB, ZNF469, ABHD14A, THOP1, JRK,
JMJD4, MVP, CLPP, AKTIP, TTLL11, ABHD6, TMEM123, CCDC159, G3BP2, TNIK, FOXN1, FGD5, MMRN2, LENG9, SCML4, ZNF233, SETBP1, CMTR1, PLXNB2, IRF7, REEP2, CCDC9, ARL6IP1, PDRG1, KLHDC4,
MYADM, PRKCG, TLCD3B, PM20D2, ATP2B3, BPIFA1, LBP, IMP4, VMA22, COX14, DSG1, NRGN, CAMK1, SLC30A10, SELENOP, SULT1C4, MBD4, PROSER3, SRPX2, HSPB6, LDOC1, ATAD2, SST, MDM2, SRL,
CCDC57, COL9A2, MEDAG, CFAP74, COL6A6, IGF2BP1, MYO15B, MRPL40, CIB3, EEF2, NT5C1A, RFLNB, PHTF1, PRICKLE2, SAP18, MYADML2, FABP9, KBTBD3, RPUSD3, LGALS14, EXOC7, LMNB2, SSUH2, HORMAD1, TRMT11,
KCNJ11, PDE1A, PI16, LOXHD1, PUM3, FAXC, AFMID, RAB11FIP4, FADS6, PER2, HIPK2, PGGHG, ISG15, RNF44, GPR142, BMPR1B, CAP1, OR52A5, CDH23, LYG2, PRR15, ESRRG, TEX54, TNNT3, HABP2,
WNT5A, ADI1, HOOK2, SLC12A3, BCAP31, RPS7, KLHL40, BRD7, PLA2G2A, OXCT2, AGBL2, XIAP, METTL1, DDB2, CARS2, KRT9, NR4A2, LRIF1, NKIRAS2, LPIN1, UNC93A, OR7A17, DOCK1, ZNF444, TSKU,
MRPL53, AK2, METTL25, PSMB2, KRT24, CD93, RIPK2, UROC1, PSMC4, ADAP1, SETDB1, PDE4C, PDLIM7, FREM1, CPT2, FOXN4, CAMK4, ARL4A, YIPF1, MAN2A2, WNT7B, HSD17B12, SAMD12, OR4D1, ANTKMT,
PSMA2, MRPL32, SCARB1, MAGI3, TMEM256, MAPK8IP1, PMEPA1, POLR2E, ITIH3, PIWIL4, SLC39A11, CPE, PKD1, ZBTB34, ST8SIA2, HAPLN3, YBEY, MCM3AP, CCT8L2, SGCA, COX6B2, MAPKAPK5, GSK3B, DDO, PMS1,
ORMDL1, CTRL, LMO1, ZNF831, RNF7, CDC16, CLPTM1, ASB1, HSD17B8, NAALADL1, ZNF672, SH3BP5L, PIP5KL1, BFSP2, ZNF654, CRYZL1, TAGLN2, MORC1, EMILIN2, PRLHR, SPRYD4, ERGIC1, EGR2, FAM20B, RNF123,
NIF3L1, PPIL3, EGFL6, SIM2, FHIP2B, NUP160, LHX5, HPCA, LTK, GALR2, FABP2, MAP7D3, SQOR, NFILZ, WFDC1, RGN, KBTBD2, SMIM38, EBF4, IL11, TCERG1L, SENP6, CD79A, GADD45A, BCL2L11,
ELOVL4, CHRNB4, GRIK5, SLC25A52, FSTL3, LGI1, ICA1, LCN12, CFAP206, CACNA2D1, RFFL, POU6F1, DPEP1, IFNGR2, NEMF, PPP2R2C, SGPP2, LRATD1, PNMA8A, MYL2, AP3B2, EZH1, BIRC3, CYB5R1, KCNE4,
ARHGEF28, TMTC1, VSTM2B, ATP8A1, XXYLT1, PI15, PLEKHJ1, SF3A2, ARHGAP21, RIMKLB, MIMS1, RNMT, CARD10, CIMIP2A, MORN3, ACE, TGFBR3, FAM89A, RASD2, HSD11B2, RGS17, GGA2, SLC35F4, TNK1, PRXL2C,
PDF, AKR7L, SLC66A1, TMEM98, GHSR, CAPN11, SURF4, TTC3, UBE2M, FBN2, BECN1, CMTM1, GCDH, FLT1, CCDC124, GMNN, FSD1, C1QL4, SLC35B3, PLA2G2C, NCS1, ARFGAP1, DMTN, CBLN3, MSMO1,
SNCB, DEPDC7, L2HGDH, DMAC2L, PTS, OGFR, NUDT18, CDC73, LDLRAD4, GLYAT, KPTN, SH2D6, HDAC10, CDKN2D, ZC3H3, APOE, CCDC117, ANTXRL, TSPAN14, SPEM1, PTPRN, SCYL2, IGFBP6, BBX, SLC35H1,
FBXL3, ZNF473, GPX4, ZHX2, GDPD1, DDR1, PDK2, SKAP1, TMEM176A, TSPOAP1, RAB40B, HFM1, ERBB2, HTR3A, MYH11, NGF, FAN1, PDE6G, FHL2, DHCR24, STAT5A, TPM3, GON7, NKX6-3, ABI1,
PIP4K2A, DTNA, DHDH, HSPA13, HSPH1, GTPBP4, PBX4, RTL1, STK11, DDA1, TEX28, TMEM200A, SUSD2, RREB1, HSPB2, NDUFAF5, ESF1, SPAG1, A2M, DPP4, DEPDC1, LEPROT, ROCK1, PEBP1, SLC7A6OS,
PRMT7, MARCKS, COL6A1, RAB11A, DGKA, PDCD10, TNNC2, VWA3A, RIMS4, ITGB1, PLET1, ARAF, TNFRSF12A, HAAO, TSPAN1, SYDE1, RAB5A, RASL10B, RNF224, SPSB3, CHCT1, AUNIP, ZNF551, STX5, TGFBR2,
EMP2, MBOAT2, CTXN1, MLKL, TAFA3, TREH, NRCAM, KLC3, SPIB, NTN5, CCDC13, MED19, MAGIX, HLA-DOA, KIT, NDEL1, SF3B1, ADPGK, GSX1, ATXN7L3B, ACTRT3, B4GALT3, ZBTB8B, FBXO9, PIK3C3,
RPL29, CILK1, EFNA4, MMP12, SRSF6, VSIG2, ETNPPL, CCDC141, KEAP1, TDO2, ZNF365, TRIM45, OSTC, TRPM5, CHD9NB, BEX4, RIPOR1, VSX1, TMC8, ULK4, ZNHIT3, FAM234A, ANGPT4, SAA4, FBXO2,
FBXO44, CPVL, LHX6, PHF12, LAMA1, THY1, RAB4A-AS1, FKBP11, MALL, KDELR3, AAMP, SARDH, TRNP1, LIMS3, TTC23L, BID, TEPSIN, BRDT, BRSK1, SCRN1, ABCD4, WDR86, ALG14, RINL, OSBP2,
LTBR, UBTFL1, PRKCD, USP11, ZNF641, TUBGCP2, PCDHA10, NRTN, PTCH2, SPRYD3, TMEM38A, LAMP1, ECD, FAM149B1, CD22, SLC25A47, PRDM14, CRH, DAPP1, PDE1B, PCDHB16, TSPAN3, FAM174C, RAD23A, MYH6,
ITGB2, KLHDC8A, IFNL2, ABCD2, DEPP1, ITGAX, ZSCAN5B, ZDHHC23, RTL6, DUS1L, CARHSP1, HSPBP1, ASCL5, KRR1, AMZ1, CD300C, STYK1, SACK1D, BRD8, KIF20A, DDIAS, KISS1, TERT, CERCAM, NUDT12,
DPH3, LDB3, BRS3, CCDC28B, RAD51AP1, FERRY3, RNASET2, PITRM1, COPS7A, TRPM2, FAM217A, LY86, EMX2, CYP4F8, TMEM222, VPS35L, CGGBP1, HMGB4, BCL3, PYGB, ARSK, SKIC3, FUT4, PDGFD, DRAXIN,
CXXC5, PPEF2, OTOG, S100A6, PHLDA2, ZNF724, HMX1, GATA2, ENPP7, HYAL2, DEPDC1B, ZSCAN18, ATG13, MTNR1A, LAMP2, MAP3K7, EPHX3, OPTN, FATE1, NPY4R2, TAGAP, RBAK-RBAKDN, PXMP2, SHFL, TMC6,
PRAP1, MAPK10, EYA2, GAREM1, LSM2, RNF144B, NDUFAF2, POGK, ECT2L, SPCS1, ZFP82, CARMIL2, SERPING1, MICA, GATA4, PLPP2, INTS2, PANK3, SLC8A2, MAT1A, CYP4F3, FOXA3, HELZ2, NIPSNAP2, DRC11L,
QNG1, TMEM17, SMIM35, PBX2, CAGE1, ADGRF4, RIOK1, EPHX1, SDR42E1, SPTBN4, TMEM258, FEN1, PTAR1, ZNF385A, TMED10, OR5T3, PLOD1, SNAI3, SCN7A, EIF4E1B, CIB4, RASA3, MS4A1, REM2, MYL3,
VEZF1, AP1B1, TYROBP, RAET1E, TTLL2, GTF2B, SYT5, DROSHA, INPPL1, TPPP2, POU2F2, FAM114A1, OR56A4, KLK6, CCDC185, ANKS3, DNAAF8, TOMM40L, KIAA0513, SMPD3, SLC35D4, FLII, GTF2F2, TXNRD2, SLC31A1,
FAM53B, BPI, GDF3, OR7G1, SPTLC1, HTR3B, CSTB, ZFP62, FAHD1, OR10A2, FAM8A1, DEFB128, LRTM2, LLGL2, FYB2, PRSS41, SLC25A5, ARAP1, ARSA, MAD2L2, LDHD, ANGPT2, CGAS, ARK2C, PQBP1,
TIMM17B, EPHB2, INTS9, EPB41L5, SUSD5, PRPSAP1, PPP4R3A, CENPS-CORT, FKBP1B, LIN37, RADX, DPYSL4, RRAS, SLAMF9, MEI4, LMOD2, SLC7A1, TGM1, PCDHGA9, CPSF1, ADAR, LRPPRC, P4HA1, SH3D19, DPY19L2,
TNFRSF14, TWIST1, LRRC4B, DHRS7C, COX7A2, TMEM179B, IQCF3, PSMA5, TYRP1, NFE2L2, NLRC4, NR1I2, ECHDC2, NMD3, PTF1A, SHOX2, NAALADL2, CACNA1E, YTHDF2, KCNC1, TYR, EIF4G2, SDHD, TIMM8B, NACC1,
SPPL2B, TARBP1, ALG13, USP51, SEC14L4, DUSP8, ABHD1, HMGN1, SPTBN2, VRK2, SPATA18, TACR1, VPS36, TIMELESS, SUSD6, GPATCH4, RAPGEF5, LRRC10B, HAUS6, TULP3, LSM7, KCNK16, CACNA1H, VPS13A, MLLT6,
QRFP, PTTG1, DNAAF3, DDN, CLN8, ERICH5, TRIM15, NIBAN3, ASS1, SGTA, RETN, CCR9, STARD5, RAP1B, CCDC50, LIAT1, DAZL, LCN10, KCNK5, SLC26A6, OR2A14, SNAPC4, SLC10A7, DERL1, ADH7
